decreased circulating methionine level
Mus musculus, Mouse Genome Informatics, Mammalian Phenotype annotations of single-gene genotypes

reduction in the amount per unit of blood of methionine, a sulfur-containing, essential amino acid found in peptide linkage in proteins

Identifier: MP:0030645
Synonyms: hypomethioninaemia; hypomethioninemia; reduced circulating methionine level
Parent terms: is a decreased circulating amino acid level; is a decreased methionine level; is a abnormal circulating methionine level

Genes whose perturbation gives this phenotype (1):
- Mtrr (5-methyltetrahydrofolate-homocysteine methyltransferase reductase): Mtrr<Gt(XG334)Byg>/Mtrr<Gt(XG334)Byg> PMID:17369066
